Relations of Homo sapiens ACBD7 in curated interaction databases, through Pathway Commons

ACBD7 interacts with ACOX1 (IntAct/BioGRID) [PMID 28514442, 33961781]; FYN (IntAct/BioGRID) [PMID 28514442]; GNAZ (IntAct/BioGRID) [PMID 28514442, 33961781]; HPCAL1 (IntAct/BioGRID) [PMID 28514442, 33961781]; MESD (IntAct/BioGRID) [PMID 32296183]; OGDHL (IntAct/BioGRID) [PMID 28514442, 33961781]; PAG1 (IntAct/BioGRID) [PMID 28514442, 33961781]; PTPRG (IntAct/BioGRID) [PMID 28514442]; SRC (IntAct/BioGRID) [PMID 28514442, 33961781]; SUGP1 (IntAct/BioGRID) [PMID 28514442, 33961781]; TBC1D24 (IntAct/BioGRID) [PMID 28514442, 33961781]; TEPSIN (IntAct/BioGRID) [PMID 32296183]; YES1 (IntAct/BioGRID) [PMID 28514442].